Organism: Homo sapiens
Source: Enrichr library lncHUB lncRNA Co-Expression
Set type: genes whose expression correlates most with the named gene across public RNA-seq samples
Resource: https://amp.pharm.mssm.edu/lnchub/

Genes (100):
- ADAM20 (ADAM metallopeptidase domain 20)
- AFG2A (AAA ATPase AFG2A)
- AGO3 (argonaute RISC catalytic component 3)
- ALMS1 (ALMS1 centrosome and basal body associated protein)
- ANKAR (ankyrin and armadillo repeat containing)
- ANKRD30A (ankyrin repeat domain 30A)
- ANKRD36 (ankyrin repeat domain 36)
- ANKRD36B (ankyrin repeat domain 36B)
- ANKRD36C (ankyrin repeat domain 36C)
- ANKRD61 (ankyrin repeat domain 61)
- ARID2 (AT-rich interaction domain 2)
- ASH1L (ASH1 like histone lysine methyltransferase)
- BDP1 (BDP1 general transcription factor IIIB subunit)
- BIRC6 (baculoviral IAP repeat containing 6)
- BLTP1 (bridge-like lipid transfer protein family member 1)
- BRWD1 (bromodomain and WD repeat domain containing 1)
- C11orf65 (chromosome 11 open reading frame 65)
- CCDC7 (coiled-coil domain containing 7)
- CDR1 (cerebellar degeneration related 1)
- CLOCK (clock circadian regulator)
- CPLANE1 (ciliogenesis and planar polarity effector complex subunit 1)
- DGKH (diacylglycerol kinase eta)
- DIP2C-AS1 (DIP2C antisense RNA 1)
- DNAH14 (dynein axonemal heavy chain 14)
- DSPP (dentin sialophosphoprotein)
- DUX4 (double homeobox 4)
- FSIP2 (fibrous sheath interacting protein 2)
- GCNT7 (glucosaminyl (N-acetyl) transferase family member 7)
- GDAP2 (ganglioside induced differentiation associated protein 2)
- GJA9 (gap junction protein alpha 9)
- GPR52 (G protein-coupled receptor 52)
- HAPSTR1 (HUWE1 associated protein modifying stress responses)
- HMBOX1 (homeobox containing 1)
- INO80D (INO80 complex subunit D)
- IQCJ (IQ motif containing J)
- KCNRG (potassium channel regulator)
- KIAA0825 (KIAA0825)
- KMT2C (lysine methyltransferase 2C)
- LCOR (ligand dependent nuclear receptor corepressor)
- MAK (male germ cell associated kinase)
- MAP3K2 (mitogen-activated protein kinase kinase kinase 2)
- MBD5 (methyl-CpG binding domain protein 5)
- MYSM1 (Myb like, SWIRM and MPN domains 1)
- NEBL (nebulette)
- NOTCH2NLA (notch 2 N-terminal like A)
- OCLM
- OR13G1 (olfactory receptor family 13 subfamily G member 1)
- OR14A2 (olfactory receptor family 14 subfamily A member 2)
- OR1L4 (olfactory receptor family 1 subfamily L member 4)
- OR1L6 (olfactory receptor family 1 subfamily L member 6)
- PATJ (PATJ crumbs cell polarity complex component)
- PBOV1 (prostate and breast cancer overexpressed 1)
- PHC3 (polyhomeotic homolog 3)
- PLEKHA3 (pleckstrin homology domain containing A3)
- POU5F2 (POU domain class 5, transcription factor 2)
- PRSS48 (serine protease 48)
- RC3H1 (ring finger and CCCH-type domains 1)
- RGPD6 (RANBP2 like and GRIP domain containing 6)
- SHPRH (SNF2 histone linker PHD RING helicase)
- SLC9C1 (solute carrier family 9 member C1)
- SMG1 (SMG1 nonsense mediated mRNA decay associated PI3K related kinase)
- SPATA12 (spermatogenesis associated 12)
- SPATA31G1 (SPATA31 subfamily G member 1)
- SPDYE1 (speedy/RINGO cell cycle regulator family member E1)
- SPDYE16 (speedy/RINGO cell cycle regulator family member E16)
- SPDYE5 (speedy/RINGO cell cycle regulator family member E5)
- SPICE1 (spindle and centriole associated protein 1)
- STH (saitohin)
- TAS2R13 (taste 2 receptor member 13)
- TAS2R19 (taste 2 receptor member 19)
- TAS2R3 (taste 2 receptor member 3)
- TAS2R30 (taste 2 receptor member 30)
- TAS2R31 (taste 2 receptor member 31)
- TAS2R4 (taste 2 receptor member 4)
- TAS2R50 (taste 2 receptor member 50)
- TNRC6B (trinucleotide repeat containing adaptor 6B)
- TYW5 (tRNA-yW synthesizing protein 5)
- UBN2 (ubinuclein 2)
- ULK4 (unc-51 like kinase 4)
- USF3 (upstream transcription factor family member 3)
- USP45 (ubiquitin specific peptidase 45)
- VPS13B (vacuolar protein sorting 13 homolog B)
- WDR74 (WD repeat domain 74)
- ZBED6 (zinc finger BED-type containing 6)
- ZBTB37 (zinc finger and BTB domain containing 37)
- ZNF124 (zinc finger protein 124)
- ZNF283 (zinc finger protein 283)
- ZNF407 (zinc finger protein 407)
- ZNF417 (zinc finger protein 417)
- ZNF460 (zinc finger protein 460)
- ZNF484 (zinc finger protein 484)
- ZNF587B (zinc finger protein 587B)
- ZNF678 (zinc finger protein 678)
- ZNF717 (zinc finger protein 717)
- ZNF782 (zinc finger protein 782)
- ZNF805 (zinc finger protein 805)
- ZNF81 (zinc finger protein 81)
- ZNF814 (zinc finger protein 814)
- ZNF852 (zinc finger protein 852)
- ZNF91 (zinc finger protein 91)

Set: ARHGEF3-AS1
